# Persistent EBV viremia

Organism: Homo sapiens
Source: Human Phenotype Ontology gene annotations

Persistent or recurrent detection of Epstein-Barr virus (EBV) in the blood that occurs in the context of unusual susceptibility to infection.

Genes with this phenotype in their diseases (19):
- CD27 (CD27 molecule): lymphoproliferative syndrome 2 (OMIM:615122, 15/29)
- CD28 (CD28 molecule): immunodeficiency 123 with HPV-related verrucosis (OMIM:620901, 3/3)
- DEF6 (DEF6 guanine nucleotide exchange factor): immunodeficiency 87 and autoimmunity (OMIM:619573, 3/4)
- FLT3LG (fms related receptor tyrosine kinase 3 ligand): immunodeficiency 125 (OMIM:620926, 1/2)
- IKZF3 (IKAROS family zinc finger 3): immunodeficiency 84 (OMIM:619437, 1/3)
- IL27RA (interleukin 27 receptor subunit alpha): Immunodeficiency 134 (Epstein-Barr virus-specific) (OMIM:621405, 2/3)
- IRF4 (interferon regulatory factor 4): immunodeficiency 131 (OMIM:621097, 1/1)
- ITK (IL2 inducible T cell kinase): lymphoproliferative syndrome 1 (OMIM:613011, 5/5)
- ITPR3 (inositol 1,4,5-trisphosphate receptor type 3): immunodeficiency 133 (OMIM:621254, 1/1)
- LAT (linker for activation of T cells): severe combined immunodeficiency due to LAT deficiency (OMIM:617514, 1/3)
- MAGT1 (magnesium transporter 1): X-linked immunodeficiency with magnesium defect, Epstein-Barr virus infection and neoplasia (OMIM:300853, 7/7)
- PGM3 (phosphoglucomutase 3): immunodeficiency 23 (OMIM:615816, 3/8)
- PIK3R1 (phosphoinositide-3-kinase regulatory subunit 1): immunodeficiency 36 with lymphoproliferation (OMIM:616005, 1/4)
- PRKCD (protein kinase C delta): autoimmune lymphoproliferative syndrome, type III caused by mutation in PRKCD (OMIM:615559, 1/1)
- STK4 (serine/threonine kinase 4): combined immunodeficiency due to STK4 deficiency (OMIM:614868, 3/4)
- TET2 (tet methylcytosine dioxygenase 2): immunodeficiency 75 (OMIM:619126, 1/3)
- TNFRSF9 (TNF receptor superfamily member 9): immunodeficiency 109 with lymphoproliferation (OMIM:620282, 2/2)
- TOM1 (target of myb1 membrane trafficking protein): immunodeficiency 85 and autoimmunity (OMIM:619510, 1/2)
- TRAC (T cell receptor alpha constant): TCR-alpha-beta-positive T-cell deficiency (OMIM:615387, 1/2)

Identifier: HP:0020072
Synonyms: Chronic EBV viremia; Persistent EBV viraemia; Recurrent EBV viremia
Parent terms: is a Persistent viremia; is a Unusual EBV infection
